Set: ITCH INTENSITY FROM MOSQUITO BITE
Species: Homo sapiens
Database: Enrichr library GWAS Catalog 2025
Set type: genes mapped to variants associated with a trait
Resource: https://www.ebi.ac.uk/gwas

Genes (60):
- ACTL9 (actin like 9)
- ADAM12 (ADAM metallopeptidase domain 12)
- ADAMTS10 (ADAM metallopeptidase with thrombospondin type 1 motif 10)
- AFF4 (ALF transcription elongation factor 4)
- AFG2A (AAA ATPase AFG2A)
- BBS12 (Bardet-Biedl syndrome 12)
- BLTP1 (bridge-like lipid transfer protein family member 1)
- CBLB (Cbl proto-oncogene B)
- CD48 (CD48 molecule)
- CDC42SE2 (CDC42 small effector 2)
- CLIC5 (CLIC family member 5)
- CSF2RB (colony stimulating factor 2 receptor subunit beta)
- DPH1 (diphthamide biosynthesis 1)
- DYRK2 (dual specificity tyrosine phosphorylation regulated kinase 2)
- EMSY (EMSY transcriptional repressor, BRCA2 interacting)
- ETS1 (ETS proto-oncogene 1, transcription factor)
- FAM167A (family with sequence similarity 167 member A)
- FASLG (Fas ligand)
- FBXO11 (F-box protein 11)
- FNIP1 (folliculin interacting protein 1)
- FOXK1 (forkhead box K1)
- FOXN2 (forkhead box N2)
- FUT6 (fucosyltransferase 6)
- HLA-B (major histocompatibility complex, class I, B)
- HLA-DQA2 (major histocompatibility complex, class II, DQ alpha 2)
- HLA-DRA (major histocompatibility complex, class II, DR alpha)
- HLA-DRB5 (major histocompatibility complex, class II, DR beta 5)
- HRNR (hornerin)
- ID2 (inhibitor of DNA binding 2)
- IFNG (interferon gamma)
- IKZF1 (IKAROS family zinc finger 1)
- IL10 (interleukin 10)
- IL21 (interleukin 21)
- IL6R (interleukin 6 receptor)
- IRF1 (interferon regulatory factor 1)
- KCNH8 (potassium voltage-gated channel subfamily H member 8)
- LPP (LIM domain containing preferred translocation partner in lipoma)
- LRP1 (LDL receptor related protein 1)
- LRRC32 (leucine rich repeat containing 32)
- MAPKAP1 (MAPK associated protein 1)
- MAPKAPK2 (MAPK activated protein kinase 2)
- NRM (nurim)
- PCDH9 (protocadherin 9)
- PRKN (parkin RBR E3 ubiquitin protein ligase)
- PRR3 (proline rich 3)
- RAD50 (RAD50 double strand break repair protein)
- RPTN (repetin)
- RTF1 (RTF1 homolog, Paf1/RNA polymerase II complex component)
- RUNX2 (RUNX family transcription factor 2)
- RUNX3 (RUNX family transcription factor 3)
- SATB1 (SATB homeobox 1)
- SLAMF1 (signaling lymphocytic activation molecule family member 1)
- SLC22A4 (solute carrier family 22 member 4)
- SLC44A4 (solute carrier family 44 member 4)
- SOX13 (SRY-box transcription factor 13)
- SPATA45 (spermatogenesis associated 45)
- SPMIP7 (sperm microtubule inner protein 7)
- STAT3 (signal transducer and activator of transcription 3)
- STAT6 (signal transducer and activator of transcription 6)
- TNFSF18 (TNF superfamily member 18)
